iron ion homeostasis
Homo sapiens, miEAA, miRPathDB GO Biological process mature

microRNAs (8):
- hsa-miR-138-1-3p
- hsa-miR-145-5p
- hsa-miR-185-5p
- hsa-miR-18a-5p
- hsa-miR-203a-3p
- hsa-miR-378a-3p
- hsa-miR-452-5p
- hsa-miR-92a-1-5p
